Organism: Mus musculus
Source: MSigDB 2026.2.Mm, GO biological process

Members (7):
Abcc5, Folr1, Folr2, Lrp2, Slc19a1, Slc25a32, Slc46a1

Gene list: GOBP_FOLIC_ACID_TRANSPORT
folic acid transport
Exact source: GO:0015884
